# hypomyelinating leukodystrophy 26

Organism: Rattus norvegicus
Source: Rat Genome Database disease ontology annotations
Evidence codes: ISO sequence orthology

A hypomyelinating leukodystrophy characterized by severe psychomotor delay, predominantly involving motor and expressive language development, cerebral and cerebellar atrophy, and corpus callosum hypoplasia that has material basis in homozygous mutation in the SLC35B2 gene on chromosome 6p21.

Genes annotated directly (1):
- Slc35b2 (solute carrier family 35 member B2): ISO from OMIM; ISO from ClinVar PMID:25741868

Identifier: DOID:0070403
Synonyms: Chondrodysplasia with hypomyelinating leukodystrophy; HLD26; Hypomyelinating leukodystrophy 26 with chondrodysplasia
Parent terms: is a autosomal recessive disease; is a hypomyelinating leukodystrophy; is a osteochondrodysplasia
